Cell type: Progenitor cell, Heart
Species: Mus musculus
Database: CellMarker 2.0
Cell Ontology: CL:0011026
Papers: Single-cell expression profiling reveals dynamic flux of cardiac stromal, vascular and immune cells in health and injury. eLife 2019 (PMID 30912746) | Mouse HSA+ immature cardiomyocytes persist in the adult heart and expand after ischemic injury. PLoS biology 2019 (PMID 31246945) | Characterization of a common progenitor pool of the epicardium and myocardium. Science (New York, N.Y.) 2021 (PMID 33414188) | Adhesion GPCR Latrophilin-2 Specifies Cardiac Lineage Commitment through CDK5, Src, and P38MAPK. Stem cell reports 2021 (PMID 33798451) | Hif-1a suppresses ROS-induced proliferation of cardiac fibroblasts following myocardial infarction. Cell stem cell 2021 (PMID 34762860)
Tissue: Heart
Condition: normal

Marker genes (9):
- Adgrl2 (adhesion G protein-coupled receptor L2): experiment (PMID 33798451)
- Kdr (kinase insert domain protein receptor): reported as Flk-1; experiment (PMID 33798451)
- Kit (Kit proto-oncogene receptor tyrosine kinase): experiment (PMID 31246945)
- Ly6a (lymphocyte antigen 6 family member A): reported as Sca-1; experiment (PMID 31246945, 34762860)
- Mesp1 (mesoderm posterior 1): experiment (PMID 33798451)
- Nkx2-5 (NK2 homeobox 5): reported as Nkx2.5; experiment (PMID 33414188, 33798451)
- Pdgfra (platelet derived growth factor receptor, alpha polypeptide): experiment (PMID 34762860)
- PDGFRα: experiment (PMID 30912746)
- SCA1: experiment (PMID 30912746)
